Set: Klippel Feil Syndrome
Species: Homo sapiens
Database: Enrichr library GeDiPNet 2023
Set type: genes associated with a disease
Resource: http://gedipnet.bicnirrh.res.in/

Genes (9):
- DKK1 (dickkopf Wnt signaling pathway inhibitor 1)
- GDF3 (growth differentiation factor 3)
- GDF6 (growth differentiation factor 6)
- KMT2A (lysine methyltransferase 2A)
- MEOX1 (mesenchyme homeobox 1)
- MYH3 (myosin heavy chain 3)
- MYO18B (myosin XVIIIB)
- RIPPLY2 (ripply transcriptional repressor 2)
- TBX2 (T-box transcription factor 2)
